# regulation of calcium ion-dependent exocytosis

Organism: Homo sapiens
Source: Gene Ontology annotations
Aspect: biological process
Evidence codes: IBA biological aspect of ancestor; IEA electronic annotation; IMP mutant phenotype; NAS non-traceable author statement

Any process that modulates the frequency, rate or extent of calcium ion-dependent exocytosis.

Genes annotated directly (2):
- DOC2A (double C2 domain alpha): involved in, IMP PMID:18354201; IEA
- TRPV6 (transient receptor potential cation channel subfamily V member 6): involved in, NAS PMID:11278579

Genes annotated directly: involved in, IBA; IEA (6):
- SYT1 (synaptotagmin 1)
- SYT10 (synaptotagmin 10)
- SYT4 (synaptotagmin 4)
- SYT5 (synaptotagmin 5)
- SYT7 (synaptotagmin 7)
- SYT9 (synaptotagmin 9)

Genes annotated directly: involved in, IBA (10):
SYT17 SYT11 SYT6 SYT3 SYT2 SYT13 SYT12 SYT15B SYT8 SYT15

Further genes annotated to more specific terms (21):
STXBP3, RAB3GAP1, REST, STXBP1, GNAI2, BAIAP3, DOC2B, PPP3CA, SCAMP5, RPH3A, CACNA1B, STX1A, RAB3A, HYAL3, RPH3AL, GPX5, CDK5, ZP3, ADRA2A, CBARP, KCNB1

Identifier: GO:0017158
Parent terms: is a regulation of regulated secretory pathway
Regulates: regulates calcium-ion regulated exocytosis
Child terms with annotated genes: negative regulation of calcium ion-dependent exocytosis (7); positive regulation of calcium ion-dependent exocytosis (15); regulation of calcium ion-dependent exocytosis of neurotransmitter (6); regulation of dense core granule exocytosis (3); regulation of acrosomal vesicle exocytosis (4)
